# Levopromazine

Organism: Homo sapiens
Source: DSigDB
Evidence: text mining of abstracts

Genes named with it (1):
- CYP2C8 (cytochrome P450 family 2 subfamily C member 8): PMID 23476805, 23476805, 23476805, 20946203, 24841887, 24841887
